Organism: Rattus norvegicus
Source: MSigDB C2, Enrichment Map gene sets
Note: members projected from human orthologs

Genes (34):
Akt1, Bad, Bcl2, Cbl, Cflar, Crkl, E2f1, Fas, Faslg, Fos, Grb2, Hras, Ikzf3, Il2ra, Il2rg, Irs1, Jak1, Jak3, Mapk1, Mapk3, Myc, Nmi, Pik3cg, Pik3r1, Ppia,
Ptpn6, Raf1, Shc1, Socs1, Socs3, Sos1, Stat5a, Stat5b, Syk

Pathway: BIOCARTA_IL2RB_PATHWAY
